VSTM2A-OT1
Homo sapiens, Enrichr library lncHUB lncRNA Co-Expression

Set type: genes whose expression correlates most with the named gene across public RNA-seq samples
Resource: https://amp.pharm.mssm.edu/lnchub/

Genes (100):
- ADGRA1 (adhesion G protein-coupled receptor A1)
- AKAIN1 (A-kinase anchor inhibitor 1)
- AMER3 (APC membrane recruitment protein 3)
- AP3B2 (adaptor related protein complex 3 subunit beta 2)
- APLP1 (amyloid beta precursor like protein 1)
- ATP1A3 (ATPase Na+/K+ transporting subunit alpha 3)
- BEGAIN (brain enriched guanylate kinase associated)
- BEX1 (brain expressed X-linked 1)
- BSCL2 (BSCL2 lipid droplet biogenesis associated, seipin)
- CAMK2B (calcium/calmodulin dependent protein kinase II beta)
- CAMK4 (calcium/calmodulin dependent protein kinase IV)
- CDH18 (cadherin 18)
- CDK5R2 (cyclin dependent kinase 5 regulatory subunit 2)
- CELF3 (CUGBP Elav-like family member 3)
- CELF4 (CUGBP Elav-like family member 4)
- CHGA (chromogranin A)
- CHGB (chromogranin B)
- CHRNA3 (cholinergic receptor nicotinic alpha 3 subunit)
- CHRNB2 (cholinergic receptor nicotinic beta 2 subunit)
- CHRNB4 (cholinergic receptor nicotinic beta 4 subunit)
- CPLX2 (complexin 2)
- CYB561 (cytochrome b561)
- DBH (dopamine beta-hydroxylase)
- DGKK (diacylglycerol kinase kappa)
- DISP2 (dispatched RND transporter family member 2)
- DMRTC1 (DMRT like family C1)
- DMRTC1B (DMRT like family C1B)
- DRD2 (dopamine receptor D2)
- DUSP26 (dual specificity phosphatase 26)
- DYNC1I1 (dynein cytoplasmic 1 intermediate chain 1)
- EEF1A2 (eukaryotic translation elongation factor 1 alpha 2)
- ELAVL4 (ELAV like RNA binding protein 4)
- EML5 (EMAP like 5)
- FAIM2 (Fas apoptotic inhibitory molecule 2)
- FAM163A (family with sequence similarity 163 member A)
- FAM163B (family with sequence similarity 163 member B)
- HAND2 (heart and neural crest derivatives expressed 2)
- HCN1 (hyperpolarization activated cyclic nucleotide gated potassium channel 1)
- HNRNPUL2-BSCL2 (HNRNPUL2-BSCL2 readthrough (NMD candidate))
- IDS (iduronate 2-sulfatase)
- INA (internexin neuronal intermediate filament protein alpha)
- JAKMIP1 (janus kinase and microtubule interacting protein 1)
- JPH4 (junctophilin 4)
- KCNQ2 (potassium voltage-gated channel subfamily Q member 2)
- L1CAM (L1 cell adhesion molecule)
- MAB21L1 (mab-21 like 1)
- MAP6 (microtubule associated protein 6)
- MAPRE3 (microtubule associated protein RP/EB family member 3)
- NALF1 (NALCN channel auxiliary factor 1)
- NAP1L5 (nucleosome assembly protein 1 like 5)
- NDRG4 (NDRG family member 4)
- NSG2 (neuronal vesicle trafficking associated 2)
- NYAP1 (neuronal tyrosine phosphorylated phosphoinositide-3-kinase adaptor 1)
- PAK3 (p21 (RAC1) activated kinase 3)
- PHOX2A (paired like homeobox 2A)
- PHOX2B (paired like homeobox 2B)
- PRLHR (prolactin releasing hormone receptor)
- PSD (pleckstrin and Sec7 domain containing)
- PTPRN (protein tyrosine phosphatase receptor type N)
- PTPRN2 (protein tyrosine phosphatase receptor type N2)
- QDPR (quinoid dihydropteridine reductase)
- RAB3C (RAB3C, member RAS oncogene family)
- RALYL (RALY RNA binding protein like)
- RET (ret proto-oncogene)
- RGS7 (regulator of G protein signaling 7)
- RIMBP2 (RIMS binding protein 2)
- RIMS3 (regulating synaptic membrane exocytosis 3)
- RIPPLY2 (ripply transcriptional repressor 2)
- RUNDC3A (RUN domain containing 3A)
- SCG2 (secretogranin II)
- SCG5 (secretogranin V)
- SCN3B (sodium voltage-gated channel beta subunit 3)
- SEZ6L2 (seizure related 6 homolog like 2)
- SHF (Src homology 2 domain containing F)
- SLC24A2 (solute carrier family 24 member 2)
- SLC6A2 (solute carrier family 6 member 2)
- SLC7A14 (solute carrier family 7 member 14)
- SLC8A2 (solute carrier family 8 member A2)
- ST8SIA3 (ST8 alpha-N-acetyl-neuraminide alpha-2,8-sialyltransferase 3)
- STMN2 (stathmin 2)
- SVOP (SV2 related protein)
- SYP (synaptophysin)
- SYT1 (synaptotagmin 1)
- SYT4 (synaptotagmin 4)
- TAGLN3 (transgelin 3)
- TCEAL6 (transcription elongation factor A like 6)
- TCEAL7 (transcription elongation factor A like 7)
- TERF2IP (TERF2 interacting protein)
- TH (tyrosine hydroxylase)
- TLX2 (T cell leukemia homeobox 2)
- TMEM130 (transmembrane protein 130)
- TMEM179 (transmembrane protein 179)
- TMOD1 (tropomodulin 1)
- TSTD2 (thiosulfate sulfurtransferase like domain containing 2)
- TTC8 (tetratricopeptide repeat domain 8)
- TUB (TUB bipartite transcription factor)
- UNC5A (unc-5 netrin receptor A)
- UNC80 (unc-80 subunit of NALCN channel complex)
- VSTM2A (V-set and transmembrane domain containing 2A)
- YPEL4 (yippee like 4)
